Signature: Breast_Doane06_145genes
Species: Homo sapiens
Database: GeneSigDB
Description: SuppTable 1. Up Regulation in ER P
Tissue: Breast
Study organism: Human
Platform: affy_U133A
Source paper: PMID 16491124, SuppTable11

Genes (113):
ABAT, AC005544.1, AC010336.1, AC110619.2, ACADSB, ACOX2, ADIRF, AGR2, AL928654.7, ALCAM, ANXA9, AR, AREG, AZGP1, BCL2, BMPR1B, C1orf21, C4B, CA12, CACNA1D, CCDC170, CELSR1, CERS4, CFB, CFD,
CHAD, CLGN, CLSTN2, CYBRD1, CYP2B6, DACH1, DCPH1, DHRS2, DNAJC12, DNALI1, DUSP4, EEF1A2, ELAPOR1, ELOVL2, EPS8L1, ERBB4, ESR1, EVL, FBP1, FOXA1, GALNT7, GAMT, GATA3, GDF15, GFRA1,
GPRC5A, GREB1, HEMK1, IFT122, IFT74, INPP4B, KCNE4, KCNK15, KRT18, MAP3K12, MAPT, MAST4, MLPH, MUC1, MYB, MYO6, NAT1, PBX1, PDZK1, PEX11A, PGR, PIERCE1, PIP, PNPLA4, RET,
RHOB, RND1, SCCPDH, SCGB1D2, SCGB2A2, SCNN1A, SCUBE2, SELENBP1, SEMA3B, SEMA3C, SERPINA5, SIDT1, SLC16A6, SLC27A2, SLC39A6, SLC44A4, SLC4A8, SLC7A8, SPDEF, SSH3, STC2, STK32B, SYBU, SYT1, SYT17,
TBC1D9, TFF1, TFF3, TJP3, TNNT1, TOX3, TPSAB1, TSPAN1, TTC39A, U4, UGCG, VAV3, XBP1
